PMC6008051 F5
Homo sapiens, Enrichr library PFOCR Pathways 2023

Study: PMC6008051
Set type: genes read from a pathway figure of a published paper
Resource: https://pfocr.wikipathways.org/

Genes (10):
TNNC2, CTNNB1, MYOD1, VEGFA, MYLK2, MYL11, HIF1A, SMARCA4, RB1, MSTN
